Transcription factor: ZNF814 (zinc finger protein 814)
Species: Homo sapiens
Database: ChEA3 tissue library, osteoblast
Content: genes co-expressed with the factor in samples of this tissue

Co-expressed genes (300):
ZNF493, AGO3, DNAI4, B4GALNT2, MPV17L, NXNL2, CFAP69, ERVW-1, ADAM32, ZNF75A, ZNF765, TBC1D32, SPATA6L, TRAPPC3L, BAZ2B, ASPA, RP11-226E21.4, INMT, PLEKHA5, APOL4, FCRL5, CD6, ADH4, SLC24A2, EFCAB12,
GOLGA2P5, RP11-551L14.4, NRSN1, CSPG4P12, DNM1P51, H2BC15, SLC1A6, ODAD1, LHFPL5, CIAO2AP1, MDM4, RP11-386I23.1, SFT2D2, ALDH6A1, SERPINA10, CCDC66, HMGB1P23, ZNF8, CTD-2554C21.2, RP11-9J18.1, FER1L5, ARHGAP15, RP11-467I20.4, SMAD2, DIPK2B,
TMEM236, ANKRD20A19P, ZNF471, CCDC169, FBXO15, MAGI2, RP11-384L8.2, ZNF426, FAM227A, TOR1AIP2, ZNF557, ICA1L, CCL16, ABCA9, ZBP1, RP11-749H20.3, SCART1, LRIG2, PLEKHM1P1, RP11-455G16.1, ZNF333, ELOA3P, SLC22A25, TIGD1, H2BC7,
ZNF430, ZNF562, ODF2L, RP11-320P11.1, PPEF2, TAC4, DNAH14, ZNF717, ZNF546, IRGQ, ZNF385C, NDUFB9P1, FBXW7, ATF7IP2, ANKRD36BP2, ZNF429, TTC34, SPATA17, POU5F2, GTF2IP7, RP11-124L9.2, BMS1P22, RP11-252A24.2, DELEC1, EFCAB6,
AP002962.1, SLC28A2, CYP46A1, EYS, H3C15, H3C14, AP3B2, DNAH7, FYB2, ACSM3, MARCKSL1P2, ZNF442, PLLP, N4BP2L2, SPECC1, CSPG4P10, RGSL1, MEGF11, OFD1P17, ZSWIM1, SULT1C5P, ACSM5, ANKRD30BL, AC008072.1, SLC25A51,
AP000769.1, DIP2C-AS1, ZNF121, WTIP, KLHL24, MS4A6A, CTCFL, H3C10, FGF13, PATE4, PCNX2, TBL1XR1, RP11-1J11.1, RP11-98J23.1, FBXL20, CAPS2, KATNBL1P2, FMO3, H4C3, CATSPERT, H2AC19, CLN5, LECT2, H1-4, PLCG2,
PCCA, AC011242.5, ZNF490, PKD2L2, CTB-159G17.4, HTRA4, ZNF844, TEX9, RP11-453N18.1, C4BPB, ACSM2B, H4C16, CROCCP3, EFCAB3, TMC2, VMAC, H2AC11, H2BC3, ZNF264, ZNF37A, ZNF571, SLC60A2, MRPS21P7, ACAP1, AC005086.3,
PTEN, ZNF37BP, ANKAR, INPP5B, ZDHHC15, RP11-475E11.2, RP1-102G20.4, RP1-34B20.21, INSL6, GUSBP2, PCDHGB8P, CATSPER2, ZBTB20, RIMBP3C, PTPRC, ZNF431, MTRNR2L8, H2AC12, EML2, C10orf53, SLC38A6, RP1-27C22.1, NEK10, CREBRF, ABO,
CSMD3, GK5, STON2, RPL31P20, AC007327.6, CCDC144CP, GPR18, IGFL4, NOTCH2NLA, UBE2FP2, Z97634.3, RP11-176H8.1, SLC25A47P1, ANKRD44, RP11-1023L17.2, ACSM2A, KCNE1, H1-5, RP11-452D2.2, MTRNR2L1, APLF, SCAI, H4C5, UPK3B, PPP1R17,
H4C6, RPS4XP5, RP11-3K24.3, B3GAT1, GPR137C, CELF1, EXOSC6, ADGB, ILF2P1, CCDC122, NCMAP, SMG1P1, PDE6A, H2AC17, CA1, TPRG1, TMPRSS4, TCP11L2, BCAS3, ITPRID1, GDAP2, KANSL1L, H3C11, LPAL2, ELOBP4,
MAPK9, H2AC21, MTRNR2L10, DYNAP, ANKLE1, ZNF483, RP11-19G24.2, RAB37, SZT2, VNN3P, H4C4, HSBP1P1, CSPG4P11, ZNF568, KCNV1, CTD-2008O4.1, RP4-777G9.1, C6orf163, RP11-484L7.1, RP11-277I20.2, HLA-Z, H2BC18, RP11-410C4.2, ZNF808, SMIM5,
RP11-646I6.3, ERVFRD-1, MTRNR2L13, RPS16P5, CHCHD4P5, AC084290.2, NFU1P2, FMO5, TRAPPC2P2, H2AC14, ESCO1, AIG1, INTS6, EPC1, MLYCD, H2AC8, TAS2R9, AC004076.9, MARVELD2, EPN3, TPH2, KCNJ13, H4C2, AC004945.1, RP11-272L13.4
